Organism: Macaca mulatta
Source: Gene Ontology annotations
Aspect: cellular component
Evidence codes: IEA electronic annotation

Genes annotated directly (3):
- LAMB1 (laminin subunit beta 1): part of, IEA
- LAMC3 (laminin subunit gamma 3): part of, IEA
- LAMA2 (laminin subunit alpha 2): part of, IEA

GO term: laminin-213 trimer
A laminin complex composed of alpha2, beta1 and gamma3 polypeptide chains.
Identifier: GO:0043261
Synonyms: laminin-12 complex; laminin-213 complex
Parent terms: is a laminin trimer
